# ZNF354A

Organism: Homo sapiens
Source: Harmonizome dataset JASPAR Predicted Human Transcription Factor Targets 2025
Set type: transcription factor
Association: target gene-transcription factor associations predicted using known transcription factor binding site motifs
Measurement: association by computational motif search

zinc finger protein 354A.  (NCBI Entrez Gene Database, 6940)

Genes (2500):
ZNF430 CST8 H4C15 ZDHHC4 H3C7 DGKB GSTP1 RNASE9 MYRFL API5 H2BC4 ANTXR2 BUB1B-PAK6 CD160 MAGED2 ABCA10 OPN1MW3 KCNRG TRIM15 YY2 OR11H4 PPP1R42 GALNT3 MTO1 OR2L5
TAX1BP1 EFCAB9 SMUG1 SYT17 CGAS KLRC4-KLRK1 PRL FXR1 OR6C76 OR8U1 POSTN COPS5 SLC39A10 GMNC CRLF2 PCDHGA9 GYPE CYP7A1 RBMXL2 SLAMF7 IFNA7 SLC18A1 PTRH2 CTSC TNFSF13B
OMD IBSP IRF1 MAPK7 ZNF484 PSKH2 CPAMD8 TM6SF1 UGT2B10 AKAP17A FRRS1 SPINK6 SPDYE18 GPR65 TAAR1 JPT1 OR4P4 BMX GPR22 RGS18 CYLC1 SLC38A1 OR4M2B F9 UGT2B7
OR1L8 SNX31 SPINT4 TLCD3B SPATA31A3 HBB GJA9 PMEL ZKSCAN3 SF3B2 OR2L2 CYLC2 LYZ MRPL47 CDC73 GABRA2 GZMK CABS1 RNLS LRRC31 OR11H7 NLRP12 CLDN10 CEP97 MPHOSPH9
TMEM202 MSANTD3 SERPINE3 CCDC172 SMG8 PTP4A1 THSD1 OR6C6 ZNF221 PCDHA6 CD1E OR4S1 CDH19 ABCB1 NT5E TTC1 GALNTL5 EFCAB3 SLC2A11 RB1CC1 ROS1 KANSL1 OR4N4C FUNDC2 OR4K14
TRIM43B PABPC3 SLC7A9 GNAT3 MS4A12 PPP1R15A OR8H2 MMP12 PPP4R4 BORCS7 MRPS30 PTHLH PFDN4 PLPPR2 SELENOP PYDC2 STAP1 OR2G6 OPN5 TMLHE PGBD1 CRCP USP14 PCDHA3 PCDHA1
TAAR6 PCDHA11 EVI2B PSEN2 SLCO1B1 IFNK ORAI1 MLST8 OR6C3 OR13A1 TAF7L KLB CR2 MCTS1 OR4N4 HEPACAM2 NDUFB5 LONP2 ZNF546 SCN3A IFNA17 TRAF1 ERICH2 LIPI SUMO4
DSCAM PIK3C2G RBM7 MYLK4 GNB5 TCTN2 IFNA14 MARCHF2 H2AC11 TLR1 RFTN2 FANCG ZNF705A OR4C6 CHRM5 OR2A25 ZCCHC3 EIF2S3B AKR1A1 SOCS4 ABCA9 ARL14EPL MED23 GSTO1 SRPRB
OR4C16 OR2M3 CRIPTO3 IL36RN TMPRSS11A TRIM64 TRPS1 CCDC70 ASDURF A4GNT DUS2 CLDN23 IFNA21 IL2 OR2L3 SPDYE8 PKD1L2 FMC1-LUC7L2 CSN1S1 HLA-DQA2 VPS72 OR5AL1 AMTN TARP CARD6
INPP4A ICOS ELMO2 SPRR2E KIAA0408 IGSF1 ZBBX FABP9 IFNA4 GALNTL6 DLC1 RNF114 CTAGE8 BRS3 PCDHB14 TRIM49D2 STX19 UGT2B28 ECM2 TMEM94 TRIM64C OR5AK2 CP EPC1 CRISP3
OR5T2 OR10G8 ARHGEF9 F13B OR12D1 OR4K17 OR4N5 OR5T3 IDS ENPP3 PRDM9 OR52N4 SLC22A9 LRRC70 TRO TFEC TENT2 MLLT10 IL3RA RGS21 BPNT1 SLITRK6 RPN2 IQCJ NT5C1B-RDH14
PGLYRP2 PCDHB7 OR6Y1 SPMIP7 CLEC4G GRIA4 PCDHA10 DEFB131B IFNAR1 PP2D1 LMO3 VN1R5 NME9 AVEN ARMCX5-GPRASP2 RAB11A CLASRP SPTA1 SERPINI2 EFCAB13 PCDHA5 PDHX OR2T5 KRT28 EYS
COL19A1 OR2M2 UHMK1 ZRANB1 OR2B6 CRB1 IFNA16 TPD52L1 DDX25 IFNA8 DEFB105A KLRC2 IL20RB SPATA31E1 MRLN CATSPERT RNF138 TAF5 SCNN1B OR2T12 DPEP2NB PGAP6 APOH TMPRSS11F OR2L8
OR5D16 NFKBIZ SELENOI PCDHGA5 OPRPN OR7E24 FAM47C ZBTB10 OR2D3 DEFB107B GAPT AKNA ZIM3 MYH14 FUT5 REPIN1 LRRC37A3 UBE2NL COPS3 ZBED11 SEC24A OR4K15 COL28A1 OR6C65 FSTL5
TRPA1 NIPSNAP2 NKTR GLYATL3 APOL5 PMPCB OR7G2 NPVF MYADML2 GCNT3 IL18 TSPAN19 LRRIQ1 CSRNP3 OR6A2 PCDHGA1 OR4F17 SPATA31A7 MAGEB18 CD101 CLEC1B OR52D1 FGB AP3S1 DRC2
EID1 ANXA10 SPINT1 COQ10A BABAM1 CREB5 OR4S2 IQCF3 MIER3 CDCA4 TGFBR3 SPATA21 PLA2G1B PCDHGB1 ANTXRL TECRL ACMSD TRMU OR9H1 ADGRL2 RPTOR CAPNS2 LRRC2 RNF7 ARHGEF18
GPATCH1 FDCSP PDE4DIP COPS2 OR4B1 FPGT-TNNI3K TERB2 SMIM33 OR14A16 ZYG11A ARMCX1 KRTAP20-4 OR1L1 UGT2B4 OR4F15 IFNA5 LRRC66 TM4SF20 RFLNB SSB DTX2 TMT1A OR4L1 BAZ2B SLC22A10
VPS41 FRMD7 OR2L13 ITGA10 ALG10B PSMA7 FAM246B FCRL5 PPARGC1A KRTAP19-3 MRPL30 SMARCAD1 LIPM TTC39C APBB1IP RAP1B FIBIN WFDC10A HSD17B6 VTA1 SLCO1B3 SAMSN1 KIR3DL3 JCHAIN DCUN1D1
OR5D18 GOLGA1 KRTAP9-1 DNAAF4 CDPF1 ZNF687 SH2D3C NPIPB12 CRYGS BMPR1A MAFF BCL11B TLR6 PIF1 PCDHGA12 OR11H1 NANOGNB B3GNT6 MORC1 FPR1 LILRB1 PRAMEF14 S100PBP CDC42EP1 ACKR4
GARS1 OR5B3 HIGD1C MOGAT1 SERPINA3 RBBP6 CCR2 ATP1B2 DCN ATAD1 TRIM69 ZNF549 RNF212B UGT2A3 PRRG4 PRDX1 AP5S1 EI24 SAMD9L OR2T8 TPSB2 SDCBP CXCL8 ALDH8A1 CYBB
WNT16 PACRG TOX4 LRTOMT LRRC51 ZNF614 ERICH5 MED21 FOXR1 ZNF561 MTRFR LRRC30 CLK4 TMEM191B RPA4 DEFB131A FTO ST3GAL4 METTL2B FASLG GMEB1 SMIM31 IFIT3 SUPT20HL1 ST6GALNAC5
TMIGD1 SLC39A8 IFNA10 HTR3E ARGFX WDCP ZNF577 PHYH SLC35C1 NUBP2 COL21A1 AMPD1 UTP20 TRAPPC8 DNM1L MEIOB TATDN3 OR5A1 PCDHB10 BCKDK NPIPB7 TRDN BAAT OR2F1 OR7C2
PCNX4 MROH9 GABRR3 AASDH LY6G6F OR56B1 FAM47B CNOT6 NIBAN2 NSRP1 GNG2 DTX4 L1TD1 OR5I1 OR12D2 SMR3B CAPN13 ARTN PREX2 SSR3 SLC5A12 COL26A1 ZNF92 EPCIP DRICH1
IL9 NOPCHAP1 RFC3 SPMIP11 POU6F2 PRPF3 TTC17 CPA2 MFN1 LURAP1L UTS2 OR14J1 ARL13A LRRN3 OR1B1 ALDH1L1 OR10A3 DDI2 KLRF1 BCAP29 TMPRSS2 THSD4 RPS21 OPN3 KMO
LIPH ZNF136 ACE2 GYS2 TMEM156 SLC13A1 XAGE2 OR5M1 IFNG GUCY2D GUCY1A1 CPB2 FGF12 PCDHB15 GRIK5 CTRC CHD3 CMAS TCEAL6 RDH12 TPH2 ZNF292 TUSC3 PNKD CFH
TSHB CTLA4 GCG CFHR5 KLHL12 SRBD1 WDPCP OR11H12 PRAMEF13 UNC13B CALM1 NPIPB11 LRRC19 ZSCAN16 IMPG1 CUBN ITGB5 F12 OR4C45 OTOL1 ZACN NPIPB9 CD226 GLMN HMSD
GYG2 FBXW10 MUC20 RBMS3 C3AR1 GULP1 SPINT2 CALHM5 DAZAP2 OR5P3 ZNF396 PALLD NXF2B OR5K3 TMEM225B GRXCR2 PCDHGB2 CLEC2A PLSCR5 RBM17 STOML3 SWT1 SPATA31A1 FBXO47 AICDA
DEFB113 IRF2-DT MOBP ASB14 DYDC2 LYG1 CORO7-PAM16 OR51A7 SMIM9 BAX EXOSC3 PTX3 GPR52 C1QTNF9 IL17F LRTM3 CDRT4 PTPRQ TAL2 GLYATL1B FCGR2A IGFL4 PCDHA8 ARL4D RPGRIP1
VAPB TRPC1 PHYHD1 ADAM21 SYNJ2BP SYNJ2BP-COX16 TRIP4 PCLAF ZNF500 AGR2 EXTL3 KLRC3 ANO3 PLA2G4C ACTN2 IZUMO2 PLIN4 TRIM26 CDY2A OR8I2 PITRM1 ZNG1E COL3A1 EVI5 DPH2
ZNF664 SLC35G6 KAT5 SLCO1B3-SLCO1B7 MEI4 MSANTD3-TMEFF1 GRID2IP NOP56 AOX1 OR4K1 CTR9 NXF3 ANKFN1 TASP1 FKBP7 CD4 MAST3 MNS1 TEX47 CD163L1 STEAP1 CPHXL DMAC1 OGFOD2 CSTL1
METTL2A TTC8 WFDC13 ASB17 CFI MGST1 ASB11 OR4D9 CDK1 KLHL4 ZNF397 OR6C75 F8 KCTD6 ZSCAN12 TRMT11 CDY1 GMNN CBL EHF MAP1LC3C ADAD1 OR1A1 SRSF3 CUL1
GJA8 CEACAM21 MS4A6E MYH10 CFHR3 DCAF8L2 OR56B4 ZFAND2B PYROXD1 ANXA13 CEP44 SPATS1 OR2AK2 ZNF583 DUXB MEF2C SURF6 OR14C36 PCDHGA3 FKBP1B ARHGEF26 GIPC3 FAM25G PDHA2 UFM1
IFI44 VPS45 PIWIL3 PHC1 PCED1B ZNF222 COLGALT1 HSF2 EQTN OR51L1 DYTN RXFP2 OR2J2 ARHGEF33 PDE1A NLE1 SUN3 MINDY4B LRIT3 PCDHA12 COX7A2 GUCA1C FABP2 FSBP ACBD7
COBLL1 DDX19A CTSK COX6B1 ATP6AP2 OR4Q2 CAPN7 PPT1 ZNF90 ZBTB33 PRPSAP2 EFNA5 CD200R1 TFAP2B OR4A5 RBMS2 TOR1AIP1 DAW1 FBXL5 TEX13D OR5K1 TTI2 SH3BP5 CUL4B PCDHA2
KRTAP19-5 PCDHGB5 NOL6 TGIF2LX ODAM BICRAL PRPF18 SNRNP35 NECAP1 REXO2 ZNF532 CD163 ADH7 EPYC NUP155 MFSD11 CA1 OR13G1 MBTPS2 P2RY12 MAGEB17 EBLN1 KRTAP19-6 SERF1A SERF1B
TLR8 SLF1 C1QBP SULT1C4 SPAG1 CD200R1L SENP8 SERPINA9 TAS2R20 MPZL3 TRMT9B OR4M1 NEB OR2A2 MMAA IL33 ATP6V1G3 P4HTM SLC39A13-AS1 RERG FAM3C WFDC11 C1D IPO11 OR6C1
DACT1 TUBAL3 ACP3 OR8J2 HSPA2 TAS2R46 CSTA TMC1 WDR41 CCDC66 CACNA1D PCDHB9 TIPARP PRKG2 OR5V1 RGS1 HTATIP2 FAM229B ZNG1F SERPINB10 HOXD11 CPHXL2 TNIP3 ERAP2 SLC25A46
OR8J3 SLC38A11 NAPEPLD PCDHGB3 OR5BS1 REP15 SPATA31A5 SYNPR CFAP300 IL22 OR10A2 LUM CD36 GSTM1 NEGR1 KRTAP20-2 LDHB SLC40A1 ACBD5 MRFAP1 CEPT1 FCGBP FCRLB PFKFB2 FIP1L1
GPR34 ERMN TMPRSS11D KERA EVI2A CYP4Z1 TMPRSS11B CUTC ZBTB35 OR5M3 TMEM207 CTSV TRPC7 CA3 FBN2 SDHAF1 ZNF713 CLCA4 HTR1F COL5A2 ARMH3 TMEM98 TMED7-TICAM2 DAAM2 FAM240A
ARL8B TMIGD3 ZNG1B ZNF765 IDO2 COX16 GID8 SLITRK1 ZNF354C TEKTL1 NME2 PGCKA1 CATSPERB ZNF43 GPR87 SPATA18 CHEK1 EPCAM LRRFIP2 ADCK1 NOX3 RRAD NPIPB6 CRISPLD1 HTN1
SPATS2L AASDHPPT SLC16A7 DKK2 TNKS CRYBA1 UGT2A2 EPHX4 SLC26A7 PLA1A HEATR5B UGT1A7 GPRC6A KRTAP10-11 LRFN3 GYPB PSMD7 ANKRD61 MYRIP OR52E5 RAD52 ERC1 PFKM APEX1 ASB15
TMEM39B SERPINB13 LYZL1 NIT2 ZRSR2 SPDYA MAGED1 CUL4A TCEAL9 MSANTD5 MMP13 CDADC1 MLPH IDI2 ZNF723 FKBPL DYNLT5 SPINK5 OR1C1 OR2T6 SGK3 ARHGAP8 KLRF2 PUS3 GPHB5
RBP7 NUMB CARHSP1 CASP5 PCDHB2 SEC62 OTUB1 RORA POLR1E OR10G7 KCTD15 FZD9 ARF1 FAM153A TBC1D32 RDH8 SPTLC1 OR6F1 ANKRD30B ITIH1 ZNF324 ZNF383 VWC2L UGGT1 NELL2
ATP13A3 OR6B1 B3GNT5 RHAG RARS1 PRKG1 SPDYE17 OR5K4 DDB2 SCN1A CBLL1 PLEKHF2 KAT14 KLHL15 WDR49 CYP2C19 DNAJB6 EXO5 SEM1 CLCA1 ARHGEF7 PRKCG UGT2A1 FXN ABHD12B
CTNNA3 PDK2 SCYL2 NPS ZSWIM1 TP63 TLN2 TCEAL7 IFT122 OR51Q1 POLR1B RNF146 MBNL2 GLYATL2 P2RY10 CA13 MYL1 NXPE4 UBTFL1 DMXL1 SSU72L5 RPS27 OR4C13 MAGEB3 LYRM9
OIT3 ANKUB1 MRPS35 ZNF623 GCM1 NPIPB3 NPIPB4 SNRNP48 CCDC179 DMTF1 GLRX5 PCDHGA10 SLC25A26 ETS1 NFILZ CYYR1 GBA3 MITD1 MKRN2 IPO5 PCYOX1 SLC15A5 DNAJC15 CLRN1 KCTD3
PPP4C SPATA31C1 TOMM40 INSIG2 KLHL8 TAAR9 PTCHD4 PCDHA9 EYA1 DIS3L CASS4 TRIM60 ZNF224 WWTR1 KLRK1 VWA2 ENTPD6 GIMAP2 AKR1C1 ECM1 OR5M9 CGN SRD5A3 CMKLR1 SPINK13
TUBD1 NUDT4 TRIM59 OR5H1 BRIP1 GARIN1A OR13F1 UBE2E3 SLC16A9 OR8A1 PAK4 CFC1 LGALS1 KYNU MS4A2 CFAP74 GOLGA8B DGLUCY TMPRSS4 GPC6 NFIB KRTAP20-3 SIRPD CARD18 NUP42
ADPRH PIAS4 LCA5 SCG5 GOLGA8N SPDL1 DEFB126 ZNF791 OR5AC2 HLA-DQB2 SPANXB1 AMELX VN1R1 FCAR AREG CLRN3 RBM33-DT PAGE5 RPGRIP1L RBM44 SCPEP1 OXSM FMO4 PDPK1 OR10D3
CRYGB TRIM39-RPP21 CCDC18 PMS2 VEPH1 DDX18 EBF1 MAPT LACTB TYRO3 ESD FBF1 PLAAT1 SLC52A1 TMED2 FERRY3 OR8J1 OR8K5 UGT2B15 AMY1B GRXCR1 CNOT2 ADAMDEC1 ARHGAP11B POU1F1
ARL14 WDR75 SLC43A3 RPP14 HTD2 DNAJC19 HLA-F H2AL3 MAP3K4 SPATA31A6 LIMK1 OR4C15 TTR KRT25 BCHE NAALADL2 SMIM10 TEX50 DNAJC12 UFL1 SGCG OR4D6 ZFP69B TDRD1 ASCL3
EEF1E1 KRT12 SETDB2 CSNK2A2IP GFRA1 CFAP126 GORAB HEPH ADAMTS12 MAP2K5-DT M6PR ZNF705G ZCRB1 PKD2L2 HAO1 JAM3 NCKAP1L CC2D2B PLK4 CARD8 FUT3 PCDHB8 FGA GLYAT SLC38A3
DEFB110 WDR26 ATG12 EPG5 TRIM51G DSPP DNAJB13 ETNK1 SMIM17 TUBGCP4 KRT26 LRRK2 ZNF107 CFLAR HSFY2 NLRP8 MCM10 GPR45 RSPH14 GTF2H2C TAS2R50 CTAGE15 XPOT RBSN GSDMB
IL26 RMDN1 CHCHD2 TAS2R39 MBD3L5 CFAP68 PAGE2B ALS2 TAS2R8 OR2K2 SYT1 UBASH3A KRTAP6-3 NAALAD2 OR10G4 DEFB134 PSMB1 TMEM88 SPATA12 TRIM68 ALAD TNPO1 DEUP1 XPR1 EPGN
ULBP2 SLC5A5 OR52A5 OR5B12 OCEL1 REG3G NFKB2 G6PC2 IDNK REG1A VWC2 PTPRF FEM1C REC8 DEFB109B VAMP7 NUCB1 LIPC PDE6G NAPSA IL22RA2 OR1R1 PRAMEF2 MSR1 IFNA13
SFI1 RNASE6 DPPA4 RAB9B MRPS17 STRIT1 CFHR4 IFNA1 ENTHD1 FAM216A LAIR2 DMRTA1 ZNF507 AMHR2 DCAF7 SERPINB6 SCML4 CPA4 CDSN FBXO8 GOLGA8T CD3E SEMA6A CENPS-CORT ZNF880
DYNC2LI1 DAOA IBA57 KLRC4 SMIM19 AGAP4 SCYGR1 CNNM1 ZNF93 GAPDHS FNDC3B SIL1 ZNF547 BMPR1B BTN1A1 SCG2 SLC45A1 ARID1B NOTO PARN RMND1 RSBN1L PKHD1 OR6C2 SPDYE16
DPP10 SUGCT OR51T1 HVCN1 PPP1R3A IFNE ITGAX PPP1R21 CBY1 TCTN1 MICA ATG4D INTS6L CNTF SPINK1 SERTM2 APELA OR6P1 CLEC2D DNAH5 GABRG1 WBP1L KLHL6 ZNF518A HIVEP2
KHDC3L BRMS1L VRK1 NEMF FAM174B DEFB112 TTC36 TMED6 OR10C1 CASP9 PMP2 CDC5L SPX PACRGL OTOA KRTAP2-2 HDAC8 CXCL10 TP53RK SMIM20 PYDC5 FFAR2 OR2H1 DSG3 MORF4L2
OR5J2 BCAS4 TNS4 FPR3 HTN3 SLC4A9 MAGEB16 TLR7 ARL9 KCTD18 OR56B2 CELF2 CEP128 OR10J1 BIRC3 PIAS2 WASL-DT KIF23 FKTN ARSG SSX4 CSGALNACT2 MEP1A TBC1D19 CACNA1C
GPR32 IFNW1 CYSTM1 TUBGCP5 DTNA HNRNPH1 IL21 XRCC5 RIPOR1 PAGE2 KRTAP6-2 S1PR1 ZC4H2 TSG101 UQCRC2 CYP2C9 ZEB1 ZCCHC18 SMPDL3B PHGDH METTL14 ZNF680 VPS25 XKR3 HOMEZ
PPP1R2B ATP7A MYOCOS MMP10 FAM217A GRAP2 AP1M2 CHAF1A RGPD8 OMG BRD8 PLSCR2 NEUROD4 TMEM214 ENPP6 ST3GAL5 MGAT4C MACROH2A2 SOAT2 NMRK2 AS3MT COL10A1 SLC35F4 DEFA1B DEFA1
NOX1 TUT1 BEX3 NAE1 SLC6A16 ARHGAP5 PZP HOOK2 PCDHGA7 FOXD4L1 XAGE5 MKRN3 CLDN34 CLIC4 CGGBP1 NOP10 RPSA2 TMEM71 SPART PCDHB12 FKBP4 NENF RIMBP2 SRI ZNF609
CDH10 OR10A4 SMTN HSD3B2 KHDC1L MUC15 OR2H2 OR8G1 SH3RF2 BTN3A3 MMP25 NTM COPG1 DCAKD GABRA1 CHRNB3 KPNA2 CHMP7 REG4 SMIM18 RANBP17 PRPS1L1 THEMIS USP26 GARIN6
LTBP1 PARG ALAS2 SMAD4 CEMIP2 GOSR2 SLC17A4 CHRFAM7A ANKS4B RFESD BCL9 CRADD OVCH2 OSTN RHOJ RSPH4A FABP4 KLHL7 RAC2 OR2J1 DDX1 DDX27 H2BC11 ITCH OR8G3
OR2W3 MPZ SLC37A3 RAB19 TMEM138 NUDT19 PIGL MTMR9 TSHZ1 SLC1A3 SCML1 PHF24 ZBED6 ZCCHC9 ZC3H11A COMMD4 WASH8P PRKDC MCM4 PLCL1 OCLN MRAP NCAN KRTAP21-3 XCL2
GNA15 COMMD3 GPR42 TLR4 A1CF CDK8 OR4C3 ZPLD1 PLGLB1 PIGU GTF3C6 LPGAT1 NICOL1 RPA3 CCDC63 OR2J3 APOD RERGL UTY NPIPA5 FAM111A FIG4 TRIB3 RPS6KA6 TAS2R19
GRAMD2B GOT1L1 PRAMEF11 MDFIC PCDHGA4 SULT1C3 PROC EIF4EBP2 GALNT1 SEC24B RBM46 DAB2 NLK MRPL4 OR14K1 NUMA1 MAN2A2 CTNNB1 NAB1 UMPS WWP2 TAGLN3 NBDY CENPN ADGRE5
NACA OR2M7 AFF3 FASTKD3 CAPSL MICAL2 ALDH1A1 PAFAH1B1 FGF7 PTPRU TCEAL1 SMIM30 RRH DOP1A ATP13A5 MYOM1 MAB21L2 FAM227B PCDHAC1 FCF1 AREL1 SSX2B OR2G3 NDUFA5 DYDC1
LPAR4 MRPL42 SLC45A2 OR8G5 DMAP1 LINC02893 ABCA6 ACSM3 OR8H3 UBAP1L SPZ1 OSGEPL1 SMAD1 ART4 RNF10 IL15 ZNF875 WDR70 BAG3 H2AC4 TRPC6 TAS2R30 OR11H6 DHRS9 KRTAP2-3
ANKRD55 OR4E2 MMP7 ZNF317 SCHIP1 PPDPFL CPLX4 DCDC2 MYCT1 MAGEB1 RNF43 HHLA2 B3GALT2 PPP2R3B CD40LG ASIC5 CASP14 GPR85 GPR15 PNISR TAAR2 OR6C74 TRAPPC3L PCDHGB6 UPK3BL1
RPS21-DT PIGB MMACHC RXFP1 CDC14A SRRM5 TSPAN3 FLG SPESP1 RYBP DHX16 LRP12 CYP4X1 OR10AG1 OR10K2 RNASEH2B SCIMP HDAC2 TET2 RUNDC3A DPPA2 GRIA1 SULT1E1 ANGPTL3 FLG2
HTR1E TMEM181 PRDM7 E2F4 PSMA6 CC2D1A LYRM1 KASH5 SYNPO2L SENP6 HSCB STEAP2 GPT2 CXCR1 ZNF124 PTCRA JAKMIP2 LEUTX IFNA6 DCAF4L1 CCDC152 SELE IFT52 PIGT RRAGB
MMP8 PRORP ACTR6 METAP2 CD300LG PLAUR PROX2 GRINA H2AC7 ANKRD37 MPV17L PPIG DEFB114 BAALC ZNF251 CAMK4 ZNF354A TMSB4Y DDR1 NREP SDR16C5 HROB PRR27 PRR23D2 SUOX
SPDYE11 TERF2 TMEM212 OR1J2 MAGIX LYRM7 GNG11 RBM27 IRGC SRARP EPHA3 DYNC1I2 MYPN METTL17 ANKLE1 EIF4A2 CYB5R2 ALG13 SNX2 MRPL37 AFF1 LPL SSU72L3 DCPH1 YIPF4
PDK4 NDUFAF5 ZNF280A UBE2U MYH15 STATH FAM114A2 MFAP3 MON1B BFAR WEE1 ADAM20 ZNF157 UTP11 TINAG TNFRSF1B GOLPH3L CFAP221 PRRX2 EYA4 CRISP2 RNF150 NUDT13 DEFB105B NFATC4
FGF13 TMOD3 PRKAR2B CAPZA2 CASQ2 LOC100996750 PIK3R4 RNF148 SET DUT SERPINB4 ATP6V0D2 CALD1 OR51M1 PXDNL NUP107 WNT8A VN1R2 MYCBPAP NUTM2G SPDYE12 HECTD2 MRNIP TGFB2 DDX56
OR8H1 ZNF813 SEPTIN8 NUGGC ASB12 LPO OCIAD1 GABRA6 METTL21C SMIM23 NYAP2 KLRC1 IAPP PCDHGB7 KRTAP13-1 DUSP21 RPS27A TAF3 ARK2N ZC3H12B TRHDE OR11A1 MPLKIP KRTAP13-4 CILK1
RAB40AL GOLGA8H AHCYL2 TMPRSS11E PDPN OLFML2A PTPRM URGCP-MRPS24 HPGDS TMSB10 ARL4A MRPL54 TMEM209 IGFL2 ZNF620 ZNF619 SULT2B1 GSTA5 SLC25A53 VDAC2 AMY2B HLA-A SPMAP1 TJP3 SPAG6
CRISP1 AGAP9 CEBPZOS SH3BGRL RNASE8 GPM6A ARMC1 CCDC169-SOHLH2 PCBD2 MARS2 MMRN1 AGR3 BMP4 GRB7 ZCCHC13 BSPRY RASSF3 ZNF444 SSBP1 NCOA7 TNXB KRTAP7-1 OR6C70 NUDT4B CT47C1
NEUROD6 PCDHA7 BMP2 OR5B2 ZNF596 RAB43 CAVIN4 VCAM1 NIPSNAP3A FOLR3 EEIG2 KIF20A PRKD1 SLC44A2 RUVBL1 GPR6 GPR150 ZFYVE26 HRNR CLDN20 PSMC2 NTS MYBL2 CAPNS1 BLK
TBC1D22A KRTAP22-2 MBD3L2B OR9K2 PPP1R12B OR1A2 LDHA PYHIN1 SORBS3 ZUP1 CASP4 SPACA6 MGA BCO1 MRO ATF6 ATAT1 OTP AP4S1 TAS2R10 ABHD17C PCDHB16 ADGRL4 TDRD15 CDH18
ZNF843 PRKAB1 ZNF706 MNT RNF128 COX7B2 JMJD7 JMJD7-PLA2G4B OR5D3 TAFA3 PRRC2C LARP4 PCDHB3 COL4A6 SLC7A8 IFNB1 IMPG2 GEN1 HEY1 TAAR8 DNASE1L3 SYCE2 TEX101 THG1L MAGEA9
ZNF99 DEFB108B CAPN1 MDFIC2 SLC26A3 TYRP1 NME4 GPX4 COL4A5 ALOX5AP DNAJC16 FCRL4 OR2T33 SLC19A1 FABP12 PXYLP1 LCE1E DEFB103A H2BC9 SGPP2 FBXO25 CHRM2 GPX6 ANXA2 ATP6V0A1
CCDC54 CHD9NB LANCL2 CHGA PDXDC1 USP20 UGT8 PRSS38 NCF1 VSIG1 OR4D1 MAOA MYH2 CHRNA1 ZNF502 TAB1 IFNA2 OR10Z1 TEKT5 COMMD10 TSPAN1 OR3A1 BASP1 MLNR GOLGA8J
PATL2 PLK2 ZC3HAV1 PCDHGA11 ZSWIM8 LPA PLAC8L1 CROT CYP39A1 CDKL4 PLA2G4A MUC7 ZNF597 FCER1G MCCC2 HTR3B PPP1R1C FAM13B LGSN USP30 PGK1 KLK14 CTNNBL1 NBPF8 LACC1
ZNF595 TIMD4 DEFA3 IL27 ANXA1 MS4A3 OR2A4 ARHGAP11A-SCG5 LCN12 ZNF175 HTR3A FYCO1 OTULIN-DT ZFP42 GPA33 BHMT2 NF2 S100B ITFG1 NRSN2 MSTN VSNL1 OR52E1 SPAG4 ZNF98
TTC29 CD200 PRKAR1A OR4A16 VPS13A MC2R PPP2CB STAT1 GALNT5 CLCC1 LRCH3 OR5H15 NIP7 OR1Q1 OR4A15 ZFP69 ACTL6A OR2M4 ITGBL1 FAM9B OR13C5 TAS2R31 PHF8 COX6A1 HTR2A
ZNF333 TXK KLHL20 GANC ZNF24 TEX19 IFI16 DDHD2 GXYLT2 NFIA SAGE1 ATIC FAR1 ZW10 GINM1 MRPL1 CLNS1A OR5F1 RPL26L1 PKIG MPP2 SCYGR10 MALRD1 JAM2 LRRC74A
ANGEL1 ARSL SUCNR1 UBXN4 PRAMEF8 SUPT6H VNN2 GSTM5 RASSF9 CABCOCO1 ABI3BP FBXL7 ZNF324B MROH2B OR2A14 SSPN DEFB107A RABEPK DIRAS3 PRCP PPP1R9B OOSP2 ITLN1 TANK RFC2
RMND5B SLC71A2 KCNE2 LRRTM4 RGL4 SIRPG PCDHB13 CCR6 CADPS2 GLIPR1L2 RHNO1 SPACA3 DPY19L4 TSHR SLC9A4 RBL2 TARM1 TACC2 GASK1B GEMIN2 TMEM263 EMB SEC11C SOSTDC1 KCNJ1
PRKCH AKAP1 OR52A1 MPHOSPH8 LCE4A CLDN12 PPP5C A2ML1 STAT4 GPR21 JCAD NIPAL3 PDLIM5 TACR1 SLC5A4 SLC36A1 HACE1 C1QTNF1 RPAP2 ZNF852 PPIL1 CLRN2 GNPTAB SPATA16 FETUB
MS4A13 UBQLN2 TASL MTERF1 HTR2B AHSP OR6C68 CCNB3 OR52N5 CETN1 DIABLO SNX12 EXOC1 PLPP6 ZSCAN2 FRMD4A CRYBG1 STAB2 PCDHGC3 ZNF586 SLC27A2 CALN1 PLSCR4 BANP RPP30
GABRP EEF1A1 BTLA HLA-DRA TCEAL2 CNIH4 KCNA10 ZNF517 BCKDHB IQGAP1 ABCA8 RTP1 OR4Q3 SLC2A3 PCDHB6 KRTAP9-3 SPARCL1 MEN1 STPG4 SLC10A5 NXPE3 OR11H2 UBXN2B FCSK OR8D2
SPATA31D1 MAGEB10 IARS2 IDO1 KRTAP5-7 SH3BGRL2 RPAP3 E4F1 ZNF474 ZNF475 ZC2HC1B RAB36 SUCO PSME1 MANEA RFC5 WDR89 MCM8 TAF11L11 PPP1R36 TOMM20L SLC11A2 UFC1 TNFAIP6 RANBP3L
DOC2A UPK3B FRK RHOU LSM12 MYADM ATP1B3 TRIML1 ERVV-2 GPAA1 SPO11 HLA-DRB3 FOS SUMF2 SIRT4 GPATCH11 NLRP1 CACNB3 CNDP2 ZNF845 CD1C RYR1 OR2T1 ARHGEF10 JMY
DMGDH DCK MIS18BP1 TAF11L12 TMED7 SCARA3 OPRM1 GTPBP2 C4BPA EIF4B CD55 PMF1-BGLAP PEX39 OR6M1 ZNF233 DCPS TXNDC9 XG HFE FAM170A CRTAP SMR3A ATF7IP2 ATL1 ZNF138
IL32 OR8K3 PCDHB11 KRTAP23-1 DUSP28 OR2G2 DHDDS TMEM17 CPLANE1 MAT2B CIITA MED6 WDR74 KCNU1 LMAN1L MYZAP MC3R TRAT1 EIF3C COX20 MS4A4E LDLRAD4 KCNJ13 HSD17B12 SYT4
IVD ZNF254 DNM3 MEF2B RFXANK BORCS8-MEF2B SGCZ PAPPA SACM1L ARHGEF2 PPIP5K2 PCBP2 THEM4 TNFRSF19 OR1E1 OR4F6 FBXO27 ZFYVE9 MUL1 SCN2A OR10K1 DNAJC18 PRAMEF26 ALDH16A1 OR4K13
SRFBP1 ATCAY SHBG MOCS2 REG1B TIA1 SLC25A48 SERPINB3 KRTAP4-9 C1S ANGPTL1 KRT24 OR9A2 PRRT1B DNAJC6 MS4A1 CYP3A7-CYP3A51P NHSL2 LAMP5 SFRP4 FAM110B IFIT5 TBC1D25 FAM177B PLAU

Link: https://ncbi.nlm.nih.gov/gene/6940
